Organism: Caenorhabditis elegans
Source: WormEnrichr library GO Biological Process GeneRIF
Set type: genes linked to the term through PubMed papers that mention both

Genes (9):
- cdc-25.1 (M-phase inducer phosphatase cdc-25.1)
- sep-1 (Separin homolog sep-1)
- ani-1 (Anillin-like protein 1)
- air-2 (Aurora/IPL1-related protein kinase 2)
- tlk-1 (Protein kinase domain-containing protein;Serine/threonine-protein kinase tousled-like 1)
- plk-1 (Serine/threonine-protein kinase plk-1)
- nud-1 (Nuclear migration protein nudC)
- par-4 (Serine/threonine-protein kinase par-4)
- zen-4 (Kinesin-like protein)

Set: regulation of mitotic cytokinesis (GO:1902412)
